MHHES1 BONE
Homo sapiens, Enrichr library Cancer Cell Line Encyclopedia

Set type: genes highly expressed in a cancer cell line relative to other lines
Resource: https://portals.broadinstitute.org/ccle/home

Genes (255):
C19orf81, PHOSPHO1, HIF3A, HOXB13, ENPP3, PTGER3, PAX1, DKK2, CUX2, RP1-177G6.2, TEKT2, NEXMIF, SIX3, RBM27, LOC285441, ZNF835, LONRF1, GNA14, LDB2, PRSS35, TBX1, LOC338817, LOC100507106, SPATA6L, TFAP2B,
TMEM91, MYOM2, SLC35F3, SHISA6, PRAC1, CRLF1, DLG2, TMEFF2, SIRT4, ADRB1, PEG3-AS1, ADGRA2, HELZ2, RNF169, LOC284561, SGIP1, LMO3, SIM2, NXPH2, IQGAP3, TAFA5, CYRIA, MSS51, LOC158696, ZKSCAN2,
ZEB2, RSBN1, ZNF16, LOXHD1, ZC3H11A, KDSR, PP12719, OPCML, EGFLAM, OTUD1, SFRP2, LPAR4, ZIC3, MAPT, KCNE4, SLC25A34, LIN7A, TAFA2, NUDT11, HGC6.3, FAT4, RBM11, LOC100506128, NPAS3, SALL1,
ABHD6, ACTN2, RIPPLY3, SOX6, LOC100506331, WDFY1, CDKL2, BHLHE22, LOC100131138, GAS1, HSD17B2, PAFAH1B2, KLF3-AS1, CYYR1, PADI2, CAPN6, TTLL6, EFNB1, POU6F1, RASL12, MAP3K2, DLX3, LOC100507575, HOXC11, PKNOX2,
L3MBTL3, TSPYL2, CCK, TMEM100, LRP1B, NELL2, LINC00189, MAFB, KLHDC1, ZC3H6, CALCRL, RAVER2, CCDC8, THAP2, SLC24A3, LIPI, TRMT9B, LOC283392, PAX3, ADRA1D, AMER2, GLG1, EPB41, LOC100130428, RERE,
KCNB1, UBE2QL1, GLI2, COL21A1, GABRA2, EGF, SPHKAP, ZFC3H1, AMN1, CIROZ, TENM1, AK7, OLFML3, DCAF12L2, KANK3, LOC100506312, RNF175, EWSAT1, LOC100507311, PRAC2, TRHDE, ITM2A, NCAM2, PGLYRP2, LRFN5,
LOC100507557, LOC100506870, PCDH17, SIAH3, ZFPM2, GRP, ARK2C, TMEM132B, SH3GL3, ADRB3, L1TD1, SLC26A10P, LRRC4C, NPY5R, ARX, RGS7BP, PEG3, C17orf67, CLCN6, DENND2C, CYP4F22, NTNG1, CD163, SYCP1, CPB2,
ISM2, HOTAIR, EPHA3, KDM4A, EPC1, EBF3, HOXD11, CHD3, PPP1R1A, NPY1R, SIK3, TRAV6, PLEKHM3, HOXD13, VMO1, WDR33, CSRNP3, LOC255480, TRIM69, HOXD10, LOC100130502, ZBTB16, SCNN1G, FAM181B, CCDC140,
TNFAIP6, CLEC4F, ZNF704, ANO4, LOC100506168, PNPLA3, MAB21L3, SYNPR, LOC100287896, SRRM4, TULP3, SLCO5A1, LOC401463, XG, OTX2-AS1, HS3ST4, CLUL1, NEUROD6, POU3F1, YPEL5, HOXD9, DOK6, MNT, NCKAP5, SAG,
PAPPA, LOC100128946, LINGO1, KCNN1, UBE4B, TBX5, WHRN, AKAP7, PLA2G3, EGR2, MRGPRF, TSPAN11, NKX2-2, SVBP, HMCN1, APCDD1, AASS, RFTN2, PAX7, OTX2, ASGR1, DLX4, BCL11B, ACACB, NDST4,
KASH5, OTUD3, LOC100506013, ATG16L1, MEIOB
